# vitamin K biosynthetic process (GO:0042371)

Organism: Homo sapiens
Source: miEAA, GO Annotations indirect mature

microRNAs (2):
hsa-miR-192-5p, hsa-miR-222-3p
